GO term: L-serine:pyruvate transaminase activity
Species: Canis lupus familiaris
Database: Gene Ontology annotations
Description: Catalysis of the reaction: L-serine + pyruvate = 3-hydroxypyruvate + L-alanine.
Identifier: GO:0004760
Synonyms: L-serine-pyruvate transaminase activity; serine-pyruvate aminotransferase activity
Parent terms: is a L-alanine:oxo-acid transaminase activity
Aspect: molecular function
Evidence codes: IBA biological aspect of ancestor; IEA electronic annotation

Genes annotated directly (1):
- AGXT (alanine--glyoxylate and serine--pyruvate aminotransferase): enables, IEA; IBA
